Organism: Homo sapiens
Source: miEAA, NPInter mature

microRNAs (5):
- hsa-miR-369-3p
- hsa-miR-374c-5p
- hsa-miR-495-3p
- hsa-miR-5688
- hsa-miR-655-3p

microRNA set: NONHSAG025678
